REV3L (Homo sapiens): relations recorded in MSigDB transcription factor motif sets

REV3L has its expression controlled by AHR; ESR1; GTF3A; SP3; TCF3; ZEB1.